cholinergic synapse
Macaca mulatta, Gene Ontology annotations

A synapse that uses acetylcholine as a neurotransmitter.

Identifier: GO:0098981
Parent terms: is a synapse
Aspect: cellular component
Evidence codes: EXP inferred from experiment; IBA biological aspect of ancestor; IDA direct assay; IEA electronic annotation

Genes annotated directly (1):
- CHRNA7 (cholinergic receptor nicotinic alpha 7 subunit): is active in, EXP (part of neocortex) PMID:23818597; IDA (part of neocortex) PMID:23818597; IBA; IEA

Genes annotated directly: is active in, IEA (9):
ANO6 CHRM1 CHRM2 CHRNA5 DLGAP3 DLGAP4 GPR151 NEFL PLD1
